positive regulation of microglia differentiation
Sus scrofa, Gene Ontology annotations

Any process that activates, maintains or increases the frequency, rate or extent of microglia differentiation, the process in which a relatively unspecialized cell acquires specialized features of a microglial cell.

Identifier: GO:0014008
Synonyms: positive regulation of microglial cell differentiation; up regulation of microglia differentiation; up-regulation of microglia differentiation; upregulation of microglia differentiation
Parent terms: is a regulation of microglia differentiation; is a positive regulation of macrophage differentiation; is a positive regulation of glial cell differentiation
Regulates: positively regulates microglia differentiation
Aspect: biological process
Evidence codes: IEA electronic annotation; ISS sequence or structural similarity

Genes annotated directly (1):
- TGFB1 (transforming growth factor beta 1): involved in, ISS; IEA
